Compounds and their targets, Probes & Drugs
Organism: Homo sapiens
Each line gives the genes, then the name.

SCN9A (biochemical pActivity 6.77) -> PD190680
SCN9A (biochemical pActivity 6.77) -> PD190937
SCN9A (biochemical pActivity 6.77) -> PD191070
SCN9A (biochemical pActivity 6.77) -> PD191196
SCN9A (biochemical pActivity 6.77) -> PD191420
SCN9A (biochemical pActivity 6.77; cellular pActivity 6.77) -> PD191660
SCN9A (biochemical pActivity 6.77; cellular pActivity 6.77) -> PD191859
SCN9A (biochemical pActivity 6.77; cellular pActivity 6.77) -> PD191987
SCN9A (biochemical pActivity 6.77; cellular pActivity 6.77) -> PD192326
SCN9A (biochemical pActivity 6.77; cellular pActivity 6.77); CYP3A4 (biochemical pActivity 5.21); SCN10A (biochemical pActivity 6.16; cellular pActivity 6.16) -> PD189059
SCN9A (biochemical pActivity 6.77; cellular pActivity 6.77); SCN5A (biochemical pActivity 5.89; cellular pActivity 5.89) -> PD192224
SCN9A (biochemical pActivity 6.77; cellular pActivity 7.08) -> PD191733
SCN9A (biochemical pActivity 6.79) -> PD189189
SCN9A (biochemical pActivity 6.79) -> PD189965
SCN9A (biochemical pActivity 6.79; cellular pActivity 6.79) -> PD191687
SCN9A (biochemical pActivity 6.79; cellular pActivity 6.79) -> PD191952
SCN9A (biochemical pActivity 6.7; cellular pActivity 6.7) -> WAY-309469
SCN9A (biochemical pActivity 6.7; cellular pActivity 6.7) -> PD190084
SCN9A (biochemical pActivity 6.7; cellular pActivity 6.7) -> PD190446
SCN9A (biochemical pActivity 6.8) -> PD189687
SCN9A (biochemical pActivity 6.8) -> PD190569
SCN9A (biochemical pActivity 6.8) -> PD191080
SCN9A (biochemical pActivity 6.8) -> PD191202
SCN9A (biochemical pActivity 6.8) -> PD191206
SCN9A (biochemical pActivity 6.8) -> PD191312
SCN9A (biochemical pActivity 6.8) -> PD191313
SCN9A (biochemical pActivity 6.8) -> PD191427
SCN9A (biochemical pActivity 6.8) -> PD191428
SCN9A (biochemical pActivity 6.8); SCN5A (biochemical pActivity 7.4); KCNH2 (biochemical pActivity 5.64) -> PD190358
SCN9A (biochemical pActivity 6.82) -> PD189152
SCN9A (biochemical pActivity 6.82) -> PD189272
SCN9A (biochemical pActivity 6.82) -> PD189434
SCN9A (biochemical pActivity 6.82) -> PD190943
SCN9A (biochemical pActivity 6.82) -> PD191729
SCN9A (biochemical pActivity 6.82; cellular pActivity 6.82) -> PD189412
SCN9A (biochemical pActivity 6.82; cellular pActivity 6.82) -> PD190135
SCN9A (biochemical pActivity 6.82; cellular pActivity 6.82) -> PD190260
SCN9A (biochemical pActivity 6.82; cellular pActivity 6.82) -> PD191546
SCN9A (biochemical pActivity 6.82; cellular pActivity 6.82); CYP3A4 (biochemical pActivity 5.89) -> PD191694
SCN9A (biochemical pActivity 6.83; cellular pActivity 6.83) -> PD189029
